Organism: Saccharomyces cerevisiae
Source: YeastEnrichr library PPI Hubs BioGRID 2018
Set type: interaction partners of the named gene

Genes (96):
BRE5, COQ6, SEC53, RPN10, SCP160, NUG1, RVB1, BCY1, TIF1, HFA1, SAM1, NUP60, HSC82, PSE1, TMA108, HOG1, RNA1, YDJ1, KAP95, SBP1, SEH1, RPL23A, UBP10, RPT5, NRD1,
HSP82, KAP123, PMP1, TMA46, RPN11, SDD3, PRE1, DSN1, UBP3, LYS12, CPR6, URN1, FUR1, RPN1, ASC1, PUF2, MAE1, GLC7, ISW1, MAK21, VPS33, CPA2, RTR1, REA1, SGF29,
SSA1, MIR1, DOA4, EGH1, HTA2, IRC20, CSA1, ECM30, VPS13, RPA135, RPL18A, MRP4, HSP104, CDC28, CSC1, ECM29, RVB2, SLX9, AIM4, PUF3, UBP15, IDH2, CSE4, TOM1, YMD8,
CRM1, SAM50, STI1, SUP35, FAA4, ULP1, HSP42, UFD4, RLP7, DPS1, VID24, UBC, KAP104, NAB3, DHH1, MIC26, RPL16A, HHF1, BCP1, SSB2, ILV5

Gene list: URA2
